response to growth factor
Macaca mulatta, Gene Ontology annotations

Any process that results in a change in state or activity of a cell or an organism (in terms of movement, secretion, enzyme production, gene expression, etc.) as a result of a growth factor stimulus.

Identifier: GO:0070848
Synonyms: response to growth factor stimulus
Parent terms: is a response to endogenous stimulus
Child terms with annotated genes: response to hepatocyte growth factor (7); response to platelet-derived growth factor (12); response to epidermal growth factor (30); cellular response to growth factor stimulus (277); response to transforming growth factor beta (88); response to BMP (63); response to fibroblast growth factor (51); response to nerve growth factor (14)
Aspect: biological process
Evidence codes: IEA electronic annotation

Genes annotated directly: involved in, IEA (4):
- AKT1 (AKT serine/threonine kinase 1)
- TBC1D7 (TBC1 domain family member 7)
- GATA6 (GATA binding protein 6)
- EPHA2 (EPH receptor A2)

Further genes annotated to more specific terms (285):
A0A1D5QE29, ACVR1, ACVR1B, ACVR1C, ACVR2A, ACVR2B, ACVRL1, ADAM9, ADAMTS12, ADAMTS7, AIFM3, AKT1S1, AMHR2, ANKRD1, ANXA1, APPL1, APPL2, ARRB2, ATF2, BAG4, BCAR1, BDNF, BLOC1S6, BMP10, BMP2,
BMP4, BMP5, BMP6, BMP7, BMP8B, BMPER, BMPR1A, BMPR1B, BMPR2, CCL5, CCN3, CD44, CDC45, CDH5, CEP57, CHRD, CIB1, CITED2, COL1A2, COL3A1, COL4A2, CORO1B, CPNE3, CREB1, CRKL,
CTNNB1, CXCL13, CXCL8, DAB2, DAB2IP, DDIT3, DDX5, DLL4, DLX1, DLX3, DLX5, DSTYK, DUSP22, DUSP3, EGFR, EGR3, EID2, EMD, ENG, ERBB2, ERN1, FBN3, FER, FERMT2, FGF1,
FGF10, FGF16, FGF18, FGF19, FGF2, FGF20, FGF21, FGF22, FGF23, FGF3, FGF4, FGF5, FGF6, FGF7, FGF8, FGF9, FGFR1, FGFR2, FGFR3, FGFRL1, FLRT1, FLRT2, FLRT3, FLT1, FLT4,
FOS, FOXC1, FOXH1, FRS2, FRS3, FSHB, GAB1, GAREM1, GAS1, GCNT2, GDF1, GDF11, GDF2, GDF3, GDF5, GDF6, GDF7, HAS2, HEYL, HFE, HGF, HIVEP1, HJV, HPGD, HSPB1,
HTRA2, HYAL1, HYAL2, IBSP, INPP5K, IQGAP1, ITGB5, JUN, KDR, KIDINS220, KL, KLF4, KNSTRN, LGMN, LOC106995402, LOC697008, LOC699676, LOC709988, LOC718677, LRRC32, LTBP2, LTBP3, MAP2K3, MAP3K7, MAPK1,
MAPK14, MAPK3, MAPK7, MAPKAPK2, MARS1, MED1, MEF2C, MEGF8, MSTN, MTSS2, MYO1C, NDNF, NFIA, NLK, NOG, NOS1, NOTCH1, NPR2, NR3C1, NR4A1, NRP1, NRP2, NTF3, NTF4, NTRK1,
NTRK2, NTRK3, NUS1, NXPE3, PDCD4, PDCD5, PDE3A, PDE8A, PDGFB, PDGFRA, PDGFRB, PDGFRL, PDPK1, PGF, PIK3CA, PIK3CD, PLCG1, PRKD1, PRKD2, PTPN11, PTPN12, PTPRK, PXN, RAB14, RACK1,
RAMP2, RELA, RGCC, RGMA, RGMB, RIPK1, ROCK1, RPS6KB1, RUNX3, SACK1G, SCUBE1, SCUBE2, SCUBE3, SEMA6A, SFRP1, SH3GL2, SHC1, SHCBP1, SIRT1, SLC39A5, SLC4A7, SMAD1, SMAD2, SMAD3, SMAD4,
SMAD5, SMAD6, SMAD7, SMAD9, SMURF1, SNAI2, SOX5, SOX6, SOX9, SPHK1, SPI1, SPRY2, SRC, STAT3, STAT5B, STMN2, SYAP1, TBX2, TGFB1, TGFB2, TGFB3, TGFBR1, TGFBR2, TGFBR3, TGFBR3L,
TLR4, TLR9, TMEM100, TMEM108, TMEM119, TPR, TRIM71, URI1, USP15, USP9X, VEGFA, VEGFB, VEGFC, VEGFD, VIL1, VSTM2A, WASF1, WFIKKN1, WFIKKN2, WNT10A, WNT2, WNT4, WNT5A, WNT7A, WWOX,
ZFHX3, ZFP36, ZFP36L1, ZFP36L2, ZFYVE27, ZFYVE9, ZMIZ1, ZNF346, ZPR1, ZYX
